Organism: Homo sapiens
Source: Harmonizome dataset CORUM Protein Complexes
Set type: protein complex
Association: protein-protein complex associations from curated complexes
Measurement: association by literature curation

Genes (16):
- CCNC (cyclin C)
- MED1 (mediator complex subunit 1)
- MED10 (mediator complex subunit 10)
- MED12 (mediator complex subunit 12)
- MED13 (mediator complex subunit 13)
- MED14 (mediator complex subunit 14)
- MED16 (mediator complex subunit 16)
- MED17 (mediator complex subunit 17)
- MED21 (mediator complex subunit 21)
- MED24 (mediator complex subunit 24)
- MED27 (mediator complex subunit 27)
- MED31 (mediator complex subunit 31)
- MED4 (mediator complex subunit 4)
- MED6 (mediator complex subunit 6)
- THRA (thyroid hormone receptor alpha)
- THRAP3 (thyroid hormone receptor associated protein 3)

Set: TRAP complex
Link: http://mips.helmholtz-muenchen.de/genre/proj/corum/complexdetails.html?id=66
